GO term: synaptic vesicle recycling
Species: Caenorhabditis elegans
Database: Gene Ontology annotations
Description: The trafficking of synaptic vesicles from the pre-synaptic membrane so the vesicle can dock and prime for another round of exocytosis and neurotransmitter release. Recycling occurs after synaptic vesicle exocytosis, and is necessary to replenish presynaptic vesicle pools, sustain transmitter release and preserve the structural integrity of the presynaptic membrane. Recycling can occur following transient fusion with the presynaptic membrane (kiss and run), or via endocytosis of presynaptic membrane.
Identifier: GO:0036465
Parent terms: is a transport; is a establishment of localization in cell; part of synaptic vesicle cycle
Child terms with annotated genes: synaptic vesicle recycling via endosome (2); synaptic vesicle endocytosis (10)
Aspect: biological process
Evidence codes: IBA biological aspect of ancestor

Genes annotated directly (1):
- git-1 (Arf-GAP domain-containing protein): involved in, IBA

Further genes annotated to more specific terms (11):
- apa-2 (AP-2 complex subunit alpha)
- apd-3 (AP-3 complex subunit delta;AP-3 complex subunit delta domain-containing protein)
- dyn-1 (Dynamin)
- inpp-5K (Inositol polyphosphate 5-phosphatase)
- itsn-1 (Intersectin-1;SH3 domain-containing protein)
- lpd-3 (Bridge-like lipid transfer protein family member 1 C-terminal domain-containing protein)
- nlg-1 (Carboxylesterase type B domain-containing protein;Neuroligin-1)
- snt-1 (C2 domain-containing protein;Synaptotagmin-1)
- unc-11 (Phosphatidylinositol-binding clathrin assembly protein unc-11)
- unc-26 (Synaptojanin)
- unc-41 (Putative stoned B-like protein)
